microRNA set: NONHSAG027664
Species: Homo sapiens
Database: miEAA, NPInter mature

microRNAs (6):
hsa-miR-188-3p, hsa-miR-204-3p, hsa-miR-211-3p, hsa-miR-214-5p, hsa-miR-486-3p, hsa-miR-6866-3p
